Organism: Homo sapiens
Source: Harmonizome dataset WikiPathways Pathways 2024
Set type: pathway
Association: protein-pathway associations from curated pathways
Measurement: association by literature curation

Genes (7):
- ATG16L1 (autophagy related 16 like 1)
- TGFBR2 (transforming growth factor beta receptor 2)
- NEDD4 (NEDD4 E3 ubiquitin protein ligase)
- LDLRAD4 (low density lipoprotein receptor class A domain containing 4)
- PMEPA1 (prostate transmembrane protein, androgen induced 1)
- TGFBR1 (transforming growth factor beta receptor 1)
- SMAD2 (SMAD family member 2)

Gene list: LDLRAD4 and what we know about it
Link: https://www.wikipathways.org/pathways/WP4904.html
